impaired learning
Mus musculus, Mouse Genome Informatics, Mammalian Phenotype annotations of single-gene genotypes

impaired ability to aquire lasting change in behavior that is the result of experience

Identifier: MP:0012315
Parent terms: is a abnormal learning/memory/conditioning
Child terms with annotated genes: impaired discrimination learning (14); impaired spatial learning (92); impaired avoidance learning behavior (43)

Genes whose perturbation gives this phenotype (10):
- Arhgap32 (Rho GTPase activating protein 32): Arhgap32<tm1Taki>/Arhgap32<tm1Taki> PMID:26979507
- Chd8 (chromodomain helicase DNA binding protein 8): Chd8<tm2.1Kei>/Chd8<+> PMID:27602517
- Cttnbp2 (cortactin binding protein 2): Cttnbp2<em1Yph>/Cttnbp2<+> PMID:32492416
- Grm5 (glutamate receptor, metabotropic 5): Grm5<tm1Rod>/Grm5<tm1Rod> PMID:30401923
- Kif4 (kinesin family member 4): Kif4<em1Noh>/Y PMID:36482480
- Mettl15 (methyltransferase like 15): Mettl15<em1Pvs>/Mettl15<em1Pvs> PMID:35682734
- Mrpl3 (mitochondrial ribosomal protein L3): Mrpl3<dcr>/Mrpl3<dcr> PMID:32341096
- Npc1 (NPC intracellular cholesterol transporter 1): Npc1<tm1Tacf>/Npc1<tm1Tacf> PMID:28167839; Npc1<tm1Tacf>/Npc1<tm2Tacf> PMID:28167839
- Shank3 (SH3 and multiple ankyrin repeat domains 3): Shank3<tm2.2Yhj>/Shank3<tm2.2Yhj> PMID:27161151
- Thrb (thyroid hormone receptor beta): Thrb<tm1.1Syc>/Thrb<tm1.1Syc> PMID:15983791; Thrb<tm1.1Syc>/Thrb<+> PMID:15983791

Further genes annotated to more specific terms (136):
Trim67, Gabra1, Nsun5, Nfix, Cacng8, Brd7, Kif21b, App, Phf8, Dgkh, Chrnb2, Ddhd2, Tcf4, Sctr, Akt3, Gprasp2, Nlrp6, Rbfox3, Kansl1, Kcnab1, Atp6v1b2, Zfp804a, Hfe, Bex3, Adnp,
Thop1, Atp1a3, Atp9a, Kif3b, Ryr3, Thoc2, Vrk3, Tafa2, Stub1, Tmco1, Tafa5, Htr2c, Kmt2d, Dgcr8, Slc2a1, Tnc, Adcy3, Ube2a, Chmp2b, Ntm, Fgf13, Sorcs3, Fgf14, Nr4a2, Hnrnph2,
Dnmt1, Nxf7, Arsg, Bace1, Syn3, Otc, Ptchd1, Hprt1, Nrep, Rasgrf1, Il33, Zdhhc9, Rnf180, Btg1, Grin1, Camkmt, Marveld1, Plppr5, Slc6a8, Pten, Foxn1, Vcp, Tbr1, Rps23rg1, Gabbr2,
Supt16, Eid1, Ngf, Camkk2, Syt4, Esr1, Ftsj1, Syn1, Trappc9, Adgrb1, Tardbp, Uqcrc1, Fosb, Dyrk1a, Prex1, Crbn, Gpr88, Kalrn, Ptma, Scn1a, Lhx5as1, Vps13b, Kdm5c, Trmt10a, Dstyk,
Immt, Adra1b, Cacna1b, Fmr1, Tacr3, Dlgap4, Itpr3, Kcnq2, Slc12a5, Gnb1, L2hgdh, Sipa1l1, Disc1, Gpr83, Eml1, Iqsec2, Arx, Nlgn1, Ap1s2, Gm2a, Clstn2, Sorl1, Gabbr1, Sp4, Grn,
Ythdf1, Tet1, Tspan7, Wwc1, Nps, Prrt1, Lrrc4b, Nedd9, Gripap1, Ccdc88a, Rgsc1002
